cysteine-S-conjugate N-acetyltransferase activity (GO:0047198)
Mus musculus, miEAA, GO Annotations indirect mature

microRNAs (29):
mmu-miR-466a-5p, mmu-miR-466p-5p, mmu-miR-1187, mmu-miR-669a-3-3p, mmu-miR-466n-5p, mmu-miR-5098, mmu-miR-466k, mmu-miR-466j, mmu-miR-3971, mmu-miR-19b-3p, mmu-miR-466i-5p, mmu-miR-19a-3p, mmu-miR-1198-5p, mmu-miR-511-3p, mmu-miR-129-1-3p, mmu-miR-466e-5p, mmu-miR-3071-5p, mmu-miR-3086-3p, mmu-miR-466d-5p, mmu-miR-466m-5p, mmu-miR-669m-5p, mmu-miR-532-3p, mmu-miR-673-3p, mmu-miR-129-2-3p, mmu-miR-669a-3p,
mmu-miR-466l-5p, mmu-miR-335-5p, mmu-miR-669o-3p, mmu-miR-466h-5p
